Gene list: mmu-miR-133a
Species: Mus musculus
Database: Enrichr library TargetScan microRNA 2017
Set type: predicted targets of a microRNA
Resource: http://www.targetscan.org/

Genes (1928):
2510039O18Rik, 4933427D14Rik, A1cf, Aak1, Abat, Abca2, Abcb9, Abcc1, Abcc5, Abcd2, Abhd10, Abhd5, Abi2, Abtb3, Acad8, Acox2, Actn4, Actr1a, Acvr2b, Acvrl1, Adam11, Adam32, Adamts15, Adamts19, Adamts2,
Adamts5, Adamts9, Adar, Adat2, Adck1, Adcy1, Adcy2, Adcy5, Adcy6, Adcy7, Adcyap1, Adcyap1r1, Adgrg3, Adgrl1, Adora1, Adora2a, Adprs, Adra2a, Adtrp, Afap1, Afdn, Aff1, Aff3, Afm, Aftph,
Agap1, Agap2, Agmat, Ago1, Agt, Ahcyl1, Aif1l, Ak2, Ak3, Akap12, Akap5, Akap9, Akna, Aldh1a2, Aldh1a3, Aldh5a1, Alg6, Alk, Alpi, Alpk3, ALPP, Alppl2, Als2cl, Amer3, Amfr,
Amigo2, Amigo3, Ammecr1l, Amot, Ank2, Ank3, Ankrd12, Ankrd22, Ankrd28, Ankrd33, Ankrd40, Ankrd44, Ankrd50, Ankrd52, Anks1, Anks4b, Antxr2, Anxa5, Ap1s2, Ap2m1, Ap2s1, Apba2, Apba3, Apbb2, Aph1b,
Aplp2, APOL1, Apol8, Apold1, Appbp2, Appl1, Aqp1, AQP10, Aqp11, Aqp3, Aqp7, Arf3, Arfip2, Arhgap12, Arhgap17, Arhgap24, Arhgap31, Arhgap39, Arhgdia, Arhgef10, Arhgef17, Arhgef18, Arhgef33, Arhgef4, Arhgef9,
Arid2, Arid5a, Arid5b, Ark2c, Arl3, Arpc1a, Arpc5, Arrb1, Arsj, Artn, Arx, Ascl2, Ash1l, Atg14, Atg2b, Atg4b, Atn1, Atp11a, Atp2a2, Atp6ap2, Atp6v0d1, Atp7a, Atp8b2, Atrn, Atrx,
Atxn1l, Atxn3, Atxn7l1, Auh, Avl9, Avpr1a, Avpr2, AW554918, B3galt2, B3gnt5, B3gnt9, B4galt1, B4galt2, Bahcc1, Baz2a, Bbx, Bcat1, Bcl11a, Bcl2l1, Bcl2l11, Bcl2l2, Bcorl1, Bhlhe41, Bicc1, Bicd2,
Bmf, Bmp3, Bnip3l, Bora, Brd4, Brd8, Brf2, Brwd1, Brwd3, Bsn, Bsnd, Btbd10, Btbd3, Btrc, C10ORF10, C10ORF90, C11ORF24, C11ORF58, C11ORF87, C11ORF95, C15ORF40, C15ORF62, C16ORF45, C16ORF52, C16ORF74,
C16ORF92, C17ORF107, C17ORF82, C18ORF21, C18ORF63, C19ORF18, C1ql1, C20ORF173, C20ORF194, C22ORF46, C2cd2, C2ORF72, C5ORF63, C6ORF89, C7ORF31, C7ORF57, C8ORF37, C8ORF58, C8ORF82, Ca12, Cab39l, Cables1, Cacna1b, Cacna1c, Cacna1e,
Cacna1s, Cacng4, Cacul1, Cadm2, Calhm1, Calm1, Calml4, Camsap1, Capn15, Capn5, Caprin1, Casc3, Cask, Casp14, Casr, Cast, Cavin1, Cbl, Cbll1, Cbln2, Cbx2, Cbx6, Ccdc13, Ccdc15, Ccdc3,
Ccdc77, Ccdc81, Ccdc88c, Ccdc93, Ccn2, Ccnc, Ccnd2, Ccnjl, Ccser2, Cd4, Cd47, Cd93, Cd96, Cdc42bpa, Cdc50a, Cdh16, Cdh26, Cdip1, Cdk13, Cdk14, Cdk5r1, Cebpa, Cebpe, Celf1, Celf2,
Celf4, Celf5, Celf6, Celsr1, Cenatac, Cenpa, Cep104, Cep85l, Cers2, Cers6, Cggbp1, Chac2, Chd2, Chd3, Chi3l1, Chic1, Chit1, Chodl, Chrdl1, Chrna4, Chst14, Chtf8, Cilk1, Cimap3, Cisd3,
Ckap4, CKLF-CMTM1, Clcn4, Clcn6, Cldn14, Cldn18, Cldn19, Clec16a, Clec18a, CLEC18B, CLEC18C, Clta, Clvs1, Cmpk1, Cmtm1, Cmtm4, Cmtm6, Cnksr2, Cnn2, Cnnm2, Cnnm4, Cnr1, Cnr2, Cntnap1, Cntnap2,
Cntnap4, Coil, Col10a1, Col17a1, Col1a1, Col4a3, Col5a3, Cox10, Cplx2, Cpm, Cpne1, Cpne3, Cpne5, Cpped1, Cptp, Creb3l2, Creb5, Crhr1, Crisp2, Crispld2, Crk, Crlf3, Crppa, Crtam, Cry2,
Csf2, Csnk1g1, Csnk1g3, Cspg4, Csrnp1, Csrnp3, Ctbp2, Ctdsp2, Ctdspl2, Cthrc1, Ctsa, CTSV, Cul4a, Cul4b, Cux1, Cux2, CXORF56, Cyb561, Cyb5b, Cyp19a1, Cyp26b1, CYP3A4, CYP3A7, Cyria, Cys1,
D5Ertd579e, D630045J12Rik, Dad1, Dapk2, Dbnl, Dcaf10, Dcaf17, DCANP1, Dcbld2, Dcdc2a, Dcp1b, Dctn5, Dcun1d4, Dcx, Ddhd2, Ddx31, Ddx3x, Ddx3y, Ddx52, Def6, Dennd5b, Dgcr2, Dgkb, Dhcr24, Dhx16,
Dhx32, Dicer1, Dio3, Dip2b, Disc1, Disp3, Dlc1, Dlg2, Dlgap1, Dlgap3, Dlx1, Dlx3, Dmwd, Dmxl1, Dmxl2, Dnah11, Dnai4, Dnaja3, Dnajb1, Dnajc15, Dnajc16, Dnajc3, Dnal4, Dnhd1, Dnm1l,
Dolpp1, Dot1l, Dph3, Dpm2, Dpysl4, Dscaml1, Dscc1, Dst, Dstn, Dstyk, Dtnb, Dtx3l, Dusp1, Dusp4, Dusp5, Dusp7, Dync1li2, Dynlt2b, Dynlt3, E2f1, E2f7, E2f8, Ebf2, Edem1, Eef1a1,
Efemp1, Efhc2, Efhd1, Efna4, Efr3b, Egfr, Ehd3, Eid1, Eif2ak3, Eif3j1, Eif4a1, Eif4b, Eif5a2, Elavl1, Elavl3, Elf2, Elf4, Elfn1, Elfn2, Elmo1, Elovl2, Elovl4, Elovl6, Elp5, Emb,
Emcn, Eml3, Emp2, Enah, Enc1, Enkur, Enoph1, Enpp1, Enpp5, Entpd5, Entr1, Entrep2, Eogt, Hlf, Epb41l4b, Epha10, Epha5, Epha7, Ephb1, Ephb4, Epm2aip1, Epop, Epsti1, Erbb4, Erc2,
Ereg, Erg, Erlin1, Erlin2, Ermn, Ern2, Erp44, Esrrg, Esyt1, Esyt2, Etv1, Exd2, Exo5, Exog, Exosc6, Eya1, Eya3, Eya4, Ezr, F2r, Fads1, Fads2, Faf2, Faim2, Fam117a,
Fam117b, FAM133A, Fam13a, Fam163a, Fam163b, Fam171b, Fam181a, Fam199x, Fam217b, Fam222b, Fam234b, Fam32a, Fam43b, Fam8a1, Farp1, Fastkd2, Faxc, Fbln1, Fbn1, Fbn2, Fbrsl1, Fbxl17, Fbxl19, Fbxl2, Fbxo10,
Fbxo3, Fbxo30, Fbxo32, Fbxo41, Fbxw11, Fcamr, FCGR3B, Fcgr4, Fgf1, Fgf12, Fgf14, Fgf3, Fgf4, Flg, Fgfr1, Fgl2, Fhip2a, Fjx1, Fkbp9, Fktn, Fli1, Flot1, Flrt2, Flt1, Flvcr1, Fmn1,
Fn3krp, Fnip1, Foxc1, Foxg1, Foxk2, Foxl1, Foxl2, Foxn3, Foxo1, Foxp1, Foxp2, Foxp4, Fpgt, Frat1, Frem1, Frem2, Frmd5, Frs2, Fryl, Fscn1, Fstl1, FTL, Furin, Fut4, Fxyd4,
G2e3, G6pc2, G6pdx, Gab2, GAB4, Gabarapl1, Gabbr2, GABPAP, Gabpb1, Galnt1, Galnt12, Galnt14, Galnt16, Garnl3, Gas2, Gask1b, Gatad2a, Gatad2b, Gca, Gch1, Gcnt1, Gdap2, Rgs16, Gdf10, Gdf11,
Gdf6, Gdi2, Gdnf, Gdpd5, Get4, Gfra1, Ggps1, Gid8, Gigyf1, Gins3, Gipc1, Gipc3, Git2, Gjc2, Gjd3, Glb1l2, Gli2, Glra2, Gls, Cycs, Gm50487, Gmeb2, Gmfb, Gmip, Gnai1,
Gnai3, Gnaq, Gnb1l, Gngt2, Gnl1, Gnrhr, Golga3, Golm2, Gosr2, Gpam, Gpbar1, Gpd2, Gpm6a, Gpr156, Gpr173, Gpr174, Gpr26, Gpr55, Gpr88, Gprin1, Gpx6, Gramd2b, Grap, Greb1, Grhl1,
Gria1, Gria2, Grik3, Grin2a, Grina, Grm5, Grm7, Gsk3b, Gsn, Gtpbp4, Gxylt1, H2aj, Habp2, Hapln1, Harbi1, Haus3, Haus5, Hcn1, Hdac7, Hdhd3, Hdlbp, Heatr5a, Hectd2, Heg1, Hes2,
Hic1, Hic2, Hip1, Hip1r, Hivep2, Hk2, HLA-DOA, HLA-DQA1, HLA-DQA2, Hmgb1, Hmgcll1, Hmgxb3, Hnf1b, Hook3, Hoxa9, Hoxd13, Hpcal1, Hpcal4, Hpse, Hpse2, Hs2st1, Hs3st5, Hsbp1, Hsd17b11, Hsf2bp,
Hsp90aa1, Htr2a, Htt, Hunk, Hycc2, Hyou1, Ice2, Id4, Idh1, Ifi44, Ifrd2, Igf1r, Igf2, Igf2bp2, Igsf3, Igsf6, Ikbke, Il17rd, Il1rap, Il21r, Il22ra1, Il34, Il36g, Il36rn, Il6st,
Ildr1, Ildr2, Inka2, Inpp5d, Insr, Ints8, Ip6k1, Ipo9, Iqgap2, Iqsec1, Irag1, Irak3, Irf2, Irf6, Irs2, Islr2, Itga2, Itga5, Itgav, Itpkb, Itpripl2, Jam3, Jazf1, Jcad, Jrk,
Jup, Kalrn, Kansl1l, Kat5, Katnal1, Kbtbd11, Kbtbd12, Kcna1, Kcna6, Kcna7, Kcnd1, Kcnip4, Kcnj12, Kcnj14, Kcnk3, Kcnk4, Kcnma1, Kcnmb1, Kcnn3, Kcnq1, Kcnq3, Kcnq4, Kcns1, Kcns2, Kctd10,
Kctd2, Kctd20, Kdm7a, Kera, KIAA0040, KIAA0825, KIAA1522, Kif14, Kif1a, Kif1b, Kif21a, Kif3b, Kif9, Kirrel3, Klhdc10, Klhdc3, Klhl13, Klhl17, Klhl24, Klhl25, Klhl42, Klhl5, Kmt2c, Kncn, Kndc1,
Kpna6, Krcc1, Krt18, KRTAP4-5, Ksr2, Kxd1, Lacc1, Lamb3, Lamc2, Lancl1, Lancl2, Larp1b, Lasp1, Lclat1, Lcorl, Ldlrad4, Ldlrap1, Ldoc1, Lemd2, Leprotl1, Letmd1, Lfng, Lgi2, Lhfpl2, Lhfpl6,
Lhx5, Lhx6, Lif, Limd2, Limk1, Lin28b, Lin7c, Lmln, Lmx1b, Lnx2, Lonrf3, Loxl4, Lpar5, Lpcat2, Lpgat1, Lratd2, Lrguk, Lrig3, Lrp12, Lrpprc, Lrrc32, Lrrc46, Lrrc7, Lrrc74a, Lrrc75a,
Lrrc8b, Lrrcc1, Lrrfip1, Lrrtm2, Lrrtm3, Ltbp1, Ltbp2, Ltbr, Luzp1, Ly75, Lynx1, Lysmd3, Fez1, Lzts2, Lzts3, Macc1, Maea, Mafg, Magi3, Mak16, Maml1, Maml3, Man1a2, Map1a, Map3k3,
Map4, Mapk11, Mapk3, Mapk4, Mapk8ip3, Marf1, Masp1, Mbl2, Mblac2, Mbtps2, Mcc, Mcl1, Mcm9, Mcts1, Mecom, Mecp2, Mecr, Med12l, Med14, Megf10, Megf6, Meis1, Meis2, Meis3, Men1,
Meox1, Mest, Mettl16, Mfap3l, Mfsd2a, Mfsd6, Mical3, Mid2, Mier3, Miga1, Mipol1, Mkln1, Mkrn1, Mkrn3, Mks1, Mlec, Mlh3, Mlkl, Mllt3, Mlxip, Mmgt1, Mme, Mmp15, Mnat1, Moxd1,
Mpdu1, Pfn2, Mpz, Mras, Mrc2, Mrfap1, MRFAP1L1, Mrgbp, Mrm1, Mrpl11, Mrpl20, Mrpl30, Mrps24, Mrtfb, Msn, Msr1, MT1B, MT1G, MT1X, Mtch1, Mtch2, Mtcl3, Mtmr4, Mtmr9, Mto1,
Mtpn, Mtr, MTRNR2L1, Mtx3, Mvb12b, Mxd1, Mxd4, Mybl1, Mycbp2, Myh1, Myh9, Mylk3, Mynn, Myo15a, Myo3a, Myo9b, Myrf, N4bp2l2, Naa38, Nacc2, Nags, Nalf2, Nanos1, Napb, Ncald,
Ncam2, Nckap5l, Ncmap, Ncoa7, Ncs1, Ndor1, Ndrg1, Nebl, Negr1, Nelfa, Nell2, Neto1, Nexmif, Nf1, Nfam1, Nfasc, Nfat5, Nfe2, Nfe2l1, Nfia, Nfib, Nfya, Ngfr, Nherf4, Nhlrc2,
Niban1, Niban2, Nipa1, Nkain2, Nkd1, Nkx2-1, Nkx2-2, Nlrc5, Nlrp3, Nmt1, Nnat, Noc3l, Nod1, Nos1ap, Notch1, Npepps, Cnp, Nptx2, Nptxr, Npvf, Nr2c2, Nr3c2, Nr4a3, Nr5a1, Nr5a2,
Nrarp, Nrip2, Nrip3, Nt5dc1, Ntrk3, Nucb1, Nudt12, Nudt18, Nudt3, Nufip2, Nup153, Nup160, Nup205, Nup214, Nus1, Nwd2, Nxph3, Oaf, Obp2a, Obp2b, Odf2l, Ogdhl, Opa1, Opalin, Opcml,
Opn5, Oprk1, Oprm1, Osbpl10, Osbpl11, Ostf1, Otub2, Otud4, Otud7b, Ovol1, P2rx4, P2ry2, P3h4, Pabir1, Pacsin2, Pald1, Pals1, Pan3, Pappa, Paqr4, Paqr5, Paqr8, Pard3b, Pax5, Pax6,
Pax7, Pax9, Paxbp1, Pcdh17, Pcdh19, Pcdhga1, Pcdhga10, Pcdhga11, Pcdhga12, Pcdhga2, Pcdhga3, Pcdhga4, Pcdhga5, Pcdhga6, Pcdhga7, Pcdhga8, Pcdhga9, Pcdhgb1, Pcdhgb2, PCDHGB3, Pcdhgb4, Pcdhgb5, Pcdhgb6, Pcdhgb7, Pcdhgc3,
Pcdhgc4, Pcdhgc5, Pcgf2, Pcgf5, Pcid2, Pclo, Pcsk5, Pcsk6, Pdcd1lg2, Pde11a, Pde4d, Pde7a, Pde8a, Pdgfrl, Pdik1l, Pdk1, Pdk3, Pdss2, Pdx1, Pdxk, Peak1, Per1, Perp, Pex5l, Pfkfb2,
Pfkfb3, Pgp, Phactr2, Phf2, Phf21b, Phf24, Phf8, Phip, Phka2, Phlda1, Phtf2, Piga, Pign, Pik3c2a, Pimreg, Pin4, Pip4k2b, Pirt, Pitpna, Pitpnm2, Pitpnm3, Pkhd1, Pknox2, Pkp1, Pla2g4c,
Plat, Plcb1, Plcb2, Plcb4, Plcl1, Plcxd3, Pld1, Pld5, Plekha3, Plekha8, Plekhg7-ps1, Plpp5, Plpp6, Plxna1, Plxna2, Plxna3, Pmepa1, Pml, Pmm1, Pnkd, Pnp, Pogk, Polr2a, Polr2f, Polr3a,
Polr3g, Pomt2, Pou2f1, Pou2f2, Pou2f3, Pou4f1, Ppara, Ppard, Ppfia1, Ppfia2, Ppfia3, Ppfia4, Ppie, Ppm1f, Ppm1h, Ppp1r12c, Ppp1r9b, Ppp2ca, Ppp2cb, Ppp2r2d, Ppp2r5e, Ppp6r3, PQLC2L, Praf2, Pram1,
Prdm1, Prdm16, Prelp, Prex1, Mbp, Prickle2, Prkaa2, Prkar2b, Prkcd, Pkd1, Prkd3, Rax, Prlr, Prpf38a, Prph2, Prrt2, Prrx1, Cap1, Prune2, Psapl1, Psd3, Psme3ip1, Psme4, Ptafr, Ptbp1,
Ptbp2, Ptbp3, Ptger2, Ptger3, Ptgr3, Ptgs1, Pth1r, Ptk7, Ptma, Ptpdc1, Ptpn14, Ptpn3, Ptpn9, Ptprb, Ptprc, Ptprd, Ptprk, Ptprn2, Ptpro, Ptprq, Ptprt, Ptpru, Ptprz1, Purb, Pwwp2a,
Pwwp2b, Pxdn, Tns1, Qki, Qpctl, Qtrt2, Rab11fip4, Rab15, Rab22a, Rab23, Rab27b, Rab30, Rab34, Rab37, Rab39b, Rab5c, Rab6b, Rabif, Rad18, Radil, Rala, Ralgapb, Ralgps1, Ranbp10, Ranbp6,
Rap2c, Rapgef3, Raph1, Rarb, Rarg, Rasal1, Rasgrf2, Rasl11b, Rassf2, Rassf6, Raver1, Rb1cc1, Rbm4, Rbms1, Rbms2, Rbmx, Rbmxl2, Rbpj, Rc3h1, Rcn1, Rcbtb2, Rce1, Rcl1, Rd3, Rdh12,
Rdh16, Rell1, Rell2, Relt, Reps2, Rffl, Rfpl4b, Rfwd3, Rfx3, Rfx6, Rgl1, Rgs21, Rgs3, Rgs5, Rgs6, Rgsl1, Rhbdd1, Rhbdl3, Rhoj, Ric1, Ric3, Rictor, Rida, Rimkla, Rims1,
Rims2, Rims4, Riok2, Rmnd5a, Rnase6, Rnaseh2c, Rnf144a, Rnf144b, Rnf187, Rnf40, Rnf44, Rogdi, Rp1l1, Rpl13a, Rpn1, Rpp30, Rprd1b, RPS10-NUDT3, Rps6ka1, Rps6kl1, Rras, Rtkn2, Rtl4, Rtl6, Rtn4rl1,
Rubcnl, Runx1t1, Runx2, Rwdd2a, Rxfp2, S100b, S100pbp, Sack1a, Sacm1l, Samd12, Samd5, Sap30bp, Sap30l, Scai, Scarb2, Scly, Scn1a, Scn2b, Scn4b, Scnn1a, Scoc, Scyl3, Sdc2, Sdc3, Sdf4,
Sdk2, Sec14l2, Sec61a1, Sec61b, Secisbp2l, Selenof, Sema4g, Sema5a, Senp1, Sephs2, Sla, Septin3, Septin6, Septin8, Septin9, Serp2, Serpina7, Sesn1, Setbp1, Setdb2, Wbp4, Sf3b4, Sfmbt2, Sft2d3, Sfxn2,
Sfxn3, Sfxn5, Sgcd, Sgip1, Sgk1, Sgms2, Sgpl1, Sgpp1, Sgsm1, Sgtb, Sh2d2a, Sh3bgrl2, Sh3bp2, Sh3gl2, Sh3pxd2b, Sh3rf3, Sh3tc1, Shank2, Shb, Shc3, Shisa5, Shisa6, Shpk, Shroom3, SI,
Siah3, Sidt1, Sike1, Simc1, Siral2, Sirpa, Sirt1, Six5, Skap2, Slain1, Slbp, Slc12a3, Slc12a4, Slc12a6, Slc14a1, Slc16a2, Slc17a8, Slc19a2, Slc1a2, Slc1a3, Slc1a4, Slc22a23, Slc22a7, Slc23a1, Slc24a2,
Gda, Slc25a23, Slc25a30, Slc25a36, Slc25a39, Slc25a53, Slc26a7, Slc27a4, Slc28a1, Slc2a3, Slc2a9, Slc30a2, Slc30a3, Slc30a5, Slc30a7, Slc31a2, Slc33a1, Slc35b4, SLC35E2B, Slc35f5, Slc36a1, Slc38a12, Slc38a3, Slc39a1, Slc39a8,
Slc39a9, Slc41a1, Slc44a3, Slc46a1, Slc4a1, Slc50a1, Rft1, Slc52a2, Slc5a12, Slc5a3, Slc6a1, Slc6a16, Slc6a20b, Slc6a6, Slc6a7, Slc75a1, Slc7a11, Slc7a14, Slc7a2, Slc7a8, Slc8a1, Slc8a2, Slc9a5, Slc9a8, Slc9b1, Slco3a1,
Slitrk5, Smad5, Smarca2, Smarcd1, Smcr8, Smpd4, Snap29, Snapc1, Snapc4, Snrk, Sntb2, Snx1, Snx20, Snx22, Snx30, Snx6, Acat2, Sobp, Sorbs3, Sowahb, Sowahd, Sox11, Sox30, Sox4, Sox5,
Sox8, Sox9, Sp1, Sp100, Sp3, Sp6, Spaca3, Spata9, Spdef, Speg, Spesp1, Spock2, Spock3, Spout1, Spry4, Sptbn1, Sptlc2, Sptssa, Spty2d1, Sqle, Srd5a3, Add1, Srek1ip1, Srf, Srgap2,
Srgap3, Srgn, Srm, Srpk1, Srrm3, Srsf1, Srsf10, Srsf6, Srxn1, Ssr1, Ssr3, Sstr1, St6galnac3, St8sia1, St8sia3, St8sia4, St8sia6, Stac2, Stambp, Stambpl1, Stard10, Stard13, Stard9, Stau2, Stc1,
Steap3, Stimate, Stk10, Stk32b, Stk35, Stk4, Stmn2, Stpg1, Strn, Stx5a, Stx6, Stxbp5l, Stxbp6, Styx, Sumf1, Sumo1, Supt16, Supt7l, Susd1, Sv2a, Syap1, Syndig1, Syne3, Syngr3, Synpo2l,
Synpr, Sys1, Syt1, Syt2, Syt6, Szt2, Tab2, Tacc1, Taf1b, Taf8, Taf9b, Tafa5, Tagln2, Tal1, Tamalin, Taok1, Tax1bp1, Tbc1d13, Tbc1d22b, Tbc1d2b, Tbc1d8b, Tbc1d9, Tbck, Tbl1x, Tbl1xr1,
Tbpl1, Tbx18, Tbx22, Tcf21, Tcf7, TCP10L2, Tead1, Tef, Tefm, Tenm1, Tent4b, Tent5a, Tent5c, Tesk2, Tet3, Tex15, Tfap2d, Tfcp2l1, Tfdp2, Tfe3, Tfec, Tfg, Tfrc, Tgfb2, Tgfbr1,
Tgoln2, Thap3, Themis, Thoc3, Thrap3, Thsd7b, Timm17a, Timm8b, Tjp2, Tk2, Tlcd3a, Tlcd3b, Tlcd4, Tll2, Tm4sf1, Tm9sf3, Tm9sf4, Tmcc1, Tmco4, Tmed3, Tmed4, Tmem107, Tmem120b, Tmem121b, Tmem123,
Tmem128, Tmem129, Tmem132a, Tmem132c, Tmem135, Tmem150c, Tmem164, Tmem167, Tmem170b, Tmem179, Tmem181a, Tmem184a, Tmem185b, Tmem200b, Tmem201, Tmem254, Tmem260, Tmem33, Tmem37, Tmem40, Tmem44, Tmem52, Tmem59l, Tmem63a, Tmem86a,
Tmem87b, Tmod2, Tmod3, Tmppe, Tmt1a, Tmtc1, Tnfrsf10b, TNFRSF10D, Tnfrsf19, Tnk1, Tnn, Tnp1, Tnrc6b, Tob2, Tom1l2, Tomm40l, Tor3a, Tpd52, Tpd52l1, Tpgs2, Tpm3, Tpm4, Traf3, Traf5, Trak1,
Tram2, Trappc6b, Trem1, Treml2, Treml4, Trhde, Trib3, Trim25, Trim26, Trim33, Trim37, Trim55, Trim62, Trim66, Trim67, Trmt10b, Trmt9b, Tsku, Tspan11, Tspan14, Tspan15, Tspan18, Tspan33, Tspoap1, Tstd2,
Ttbk1, TTC30A, Ttc39c, Ttc9, Ttpal, Ttyh2, Ttyh3, Tulp4, Tusc3, Twist1, Txlna, Txndc5, Txnl4b, Tyro3, Uba2, Uba6, Ubac2, Ube2d2a, Ube2k, Ube2l3, Ube2q1, Ube2q2, Ube2ql1, Ube2z, Ube4b,
Ubfd1, Uba52, Ubiad1, Ublcp1, Ubr5, Ubxn7, Uck1, Uck2, Uhmk1, Unc13a, Unc5c, Unc80, Unk, Unkl, Uqcc1, URGCP-MRPS24, Ush1g, Usp24, Usp32, Usp40, Usp46, Usp51, USP6, UTP14C, Uvrag,
Vamp2, Vamp3, Vamp4, Vangl1, Vapb, Vash1, Vat1, Vcpkmt, Vdr, Vgll3, Virma, Vkorc1, Vps13b, Vps36, Vps4b, Vps54, Vps9d1, Vstm4, Vwde, Wasf2, Wasl, Wdfy1, Wdr33, Wdtc1, Wipf2,
Wipi2, Wnt4, Wnt5a, Wnt5b, Wtap, Wwtr1, Xirp1, Xkr5, Xkr6, Xpo1, Xpo4, Xylb, Xylt1, Yes1, Yif1b, Yipf4, Ylpm1, Ypel2, Yrdc, Ythdf3, Zbtb10, Zbtb14, Zbtb34, Zbtb35, Zbtb38,
Zbtb39, Zbtb4, Zbtb7b, Zc3h11a, Zc3h12b, Zc3h14, Zc3h4, Zc3h7a, Zc3hav1, Zc4h2, Zdhhc20, Zdhhc9, Zeb2, Zfp14, Zfp217, Zfp219, Zfp263, Zfp280c, Zfp319, Zfp382, Zfp385a, Zfp407, Zfp410, Zfp445, Zfp46,
Zfp580, Zfp629, Zfp664, Zfp672, Zfp697, Zfp704, Zfp710, Zfp74, Zfp740, Zfp90, Zfyve27, Zhx1, Zhx3, Zmym2, ZNF135, ZNF192P1, ZNF23, ZNF362, ZNF395, ZNF469, ZNF567, Znrf3, Zscan12, Zswim7, Zxdc,
Zyg11b
